Thymus-dn4 thymocyte
Homo sapiens, Harmonizome dataset Tabula Sapiens Gene-Cell Associations

dn4 thymocyte from thymus associated with CL_0000808 (Tabula Sapiens)

Set type: cell type
Association: gene-cell type associations by differential expression of gene across cell types
Measurement: gene expression by RNA-seq

Genes (100):
- FBXO43 (F-box protein 43)
- TOP2A (DNA topoisomerase II alpha)
- RDM1 (RAD52 motif containing 1)
- KIF14 (kinesin family member 14)
- KIFC1 (kinesin family member C1)
- CDCA8 (cell division cycle associated 8)
- INCENP (inner centromere protein)
- NCAPD2 (non-SMC condensin I complex subunit D2)
- CENPF (centromere protein F)
- NUSAP1 (nucleolar and spindle associated protein 1)
- CDC25B (cell division cycle 25B)
- CENPE (centromere protein E)
- TOX2 (TOX high mobility group box family member 2)
- CCNF (cyclin F)
- ASF1B (anti-silencing function 1B histone chaperone)
- UBE2C (ubiquitin conjugating enzyme E2 C)
- RUMY2 (RUMY family member 2)
- CEP55 (centrosomal protein 55)
- PLK1 (polo like kinase 1)
- NDC80 (NDC80 kinetochore complex component)
- KIF18B (kinesin family member 18B)
- NEIL3 (nei like DNA glycosylase 3)
- LMNB1 (lamin B1)
- MKI67 (marker of proliferation Ki-67)
- RACGAP1 (Rac GTPase activating protein 1)
- CCNA2 (cyclin A2)
- KIF2C (kinesin family member 2C)
- UHRF1 (ubiquitin like with PHD and ring finger domains 1)
- NCAPH (non-SMC condensin I complex subunit H)
- FANCI (FA complementation group I)
- TACC3 (transforming acidic coiled-coil containing protein 3)
- CDT1 (chromatin licensing and DNA replication factor 1)
- TPX2 (TPX2 microtubule nucleation factor)
- KIF11 (kinesin family member 11)
- KIF15 (kinesin family member 15)
- HMMR (hyaluronan mediated motility receptor)
- DEPDC1B (DEP domain containing 1B)
- NUF2 (NUF2 component of NDC80 kinetochore complex)
- PLK4 (polo like kinase 4)
- PHF19 (PHD finger protein 19)
- HMGB2 (high mobility group box 2)
- MXD3 (MAX dimerization protein 3)
- ASPM (assembly factor for spindle microtubules)
- CCNB2 (cyclin B2)
- CENPK (centromere protein K)
- MTFR2 (mitochondrial fission regulator 2)
- PRR11 (proline rich 11)
- AURKB (aurora kinase B)
- CORO1A (coronin 1A)
- ARHGEF39 (Rho guanine nucleotide exchange factor 39)
- SMC1B (structural maintenance of chromosomes 1B)
- TROAP (trophinin associated protein)
- RAD51 (RAD51 recombinase)
- CDCA2 (cell division cycle associated 2)
- OIP5 (Opa interacting protein 5)
- CCNB1 (cyclin B1)
- CDC20 (cell division cycle 20)
- GTSE1 (G2 and S-phase expressed 1)
- SIRPG (signal regulatory protein gamma)
- ZAP70 (zeta chain of T cell receptor associated protein kinase 70)
- PTTG1 (PTTG1 regulator of sister chromatid separation, securin)
- FOXP3 (forkhead box P3)
- KIF4A (kinesin family member 4A)
- STMN1 (stathmin 1)
- MCM5 (minichromosome maintenance complex component 5)
- KIF18A (kinesin family member 18A)
- CENPM (centromere protein M)
- LCK (LCK proto-oncogene, Src family tyrosine kinase)
- RAB33A (RAB33A, member RAS oncogene family)
- NCAPG2 (non-SMC condensin II complex subunit G2)
- ZBTB32 (zinc finger and BTB domain containing 32)
- TCF19 (transcription factor 19)
- SPOCK2 (SPARC (osteonectin), cwcv and kazal like domains proteoglycan 2)
- CTLA4 (cytotoxic T-lymphocyte associated protein 4)
- ZNF367 (zinc finger protein 367)
- RAC2 (Rac family small GTPase 2)
- MAD2L1 (mitotic arrest deficient 2 like 1)
- CENPA (centromere protein A)
- PPP6R1 (protein phosphatase 6 regulatory subunit 1)
- CDCA3 (cell division cycle associated 3)
- KIF23 (kinesin family member 23)
- SMPD4 (sphingomyelin phosphodiesterase 4)
- CDKN3 (cyclin dependent kinase inhibitor 3)
- IL32 (interleukin 32)
- RNASEH2A (ribonuclease H2 subunit A)
- KIF20B (kinesin family member 20B)
- MND1 (meiotic nuclear divisions 1)
- SPAG5 (sperm associated antigen 5)
- MCM6 (minichromosome maintenance complex component 6)
- PTPN7 (protein tyrosine phosphatase non-receptor type 7)
- CKAP2L (cytoskeleton associated protein 2L)
- TRAIP (TRAF interacting protein)
- CKLF-CMTM1 (CKLF-CMTM1 readthrough)
- KIF20A (kinesin family member 20A)
- FANCD2 (FA complementation group D2)
- HCN2 (hyperpolarization activated cyclic nucleotide gated potassium and sodium channel 2)
- TMPO (thymopoietin)
- RAVER1 (ribonucleoprotein, PTB binding 1)
- NCAPD3 (non-SMC condensin II complex subunit D3)
- NEK2 (NIMA related kinase 2)
